Transcription factor: Rel (Relish)
Species: Drosophila melanogaster
Database: TransmiR v3, literature

Activated microRNAs (3):
- dme-mir-308: S2 cells, ChIP; PMID 37358278
- dme-mir-275: S2 cells, ChIP, Luciferase reporter assay; PMID 37804878
- dme-mir-317: S2 cells, ChIP, Luciferase reporter assay; PMID 36155909
